# KDEL sequence binding (GO:0005046)

Organism: Mus musculus
Source: miEAA, GO Annotations indirect mature

microRNAs (3):
- mmu-miR-17-5p
- mmu-miR-26a-5p
- mmu-miR-362-5p
